CHST7
Homo sapiens, miEAA, NPInter mature

microRNAs (11):
- hsa-miR-106a-3p
- hsa-miR-106b-3p
- hsa-miR-17-3p
- hsa-miR-19a-3p
- hsa-miR-19b-1-5p
- hsa-miR-20a-3p
- hsa-miR-20b-3p
- hsa-miR-455-3p
- hsa-miR-519d-3p
- hsa-miR-526b-3p
- hsa-miR-93-3p
